Organism: Mus musculus
Source: Enrichr library MGI Mammalian Phenotype 2017
Set type: genes associated with a phenotype

Genes (15):
- Supv3l1 (suppressor of var1, 3-like 1 (S. cerevisiae))
- Dmbt1 (deleted in malignant brain tumors 1)
- Nle1 (notchless homolog 1)
- Kdm1a (lysine (K)-specific demethylase 1A)
- Cops2 (COP9 signalosome subunit 2)
- Rbbp8 (retinoblastoma binding protein 8, endonuclease)
- Smad4 (SMAD family member 4)
- Smarcc1 (SWI/SNF related BAF chromatin remodeling complex subunit C1)
- Sall4 (spalt like transcription factor 4)
- Acvr1b (activin A receptor, type 1B)
- Sox2 (SRY (sex determining region Y)-box 2)
- Yy1 (YY1 transcription factor)
- Tsix (X (inactive)-specific transcript, opposite strand)
- Ncapg2 (non-SMC condensin II complex, subunit G2)
- Rack1 (receptor for activated C kinase 1)

Gene set: MP:0001694 absent egg cylinders
